Gene set: neurod1
Organism: Homo sapiens
Source: Harmonizome dataset GeneRIF Biological Term Annotations
Set type: biological term
Association: gene-biological term associations from literature-supported statements describing functions of genes
Measurement: association by literature curation
neuronal differentiation 1. This gene encodes a member of the NeuroD family of basic helix-loop-helix (bHLH) transcription factors. The protein forms heterodimers with other bHLH proteins and activates transcription of genes that contain a specific DNA sequence known as the E-box. It regulates expression of the insulin gene, and mutations in this gene result in type II diabetes mellitus. [provided by RefSeq, Jul 2008] (NCBI Entrez Gene Database, 4760)

Genes (10):
CHRNA3 CHGA ASCL1 SLIT2 PDX1 NEUROD1 CHRNA5 CHRNB4 NEUROG3 MAFA
